# multiple symmetric lipomatosis

Organism: Rattus norvegicus
Source: Alliance of Genome Resources disease annotations
Evidence codes: IEA electronic annotation

A condition characterized by the growth of unencapsulated masses of ADIPOSE TISSUE symmetrically deposited around the neck, shoulders, or other sites around the body.

Associated genes (1):
- Mfn2 (mitofusin 2): implicated via orthology, IEA based on MFN2 (Hsa)

Identifier: DOID:14116
Synonyms: benign symmetrical lipomatosis; cephalothoracic lipodystrophies; cephalothoracic lipodystrophy; cervical symmetrical lipomatosis; familial benign cervical lipomatosis; Launois-Bensaude's lipomatosis
Parent terms: is a lipomatosis
